glyoxylate reductase (NADPH) activity
Pseudomonas aeruginosa PAO1, Gene Ontology annotations

Catalysis of the reaction: glycolate + NADP+ = glyoxylate + NADPH + H+.

Identifier: GO:0030267
Parent terms: is a glyoxylate reductase activity
Aspect: molecular function
Evidence codes: IBA biological aspect of ancestor

Genes annotated directly (3):
- PA1296 (2-hydroxyacid dehydrogenase): enables, IBA
- PA2263 (2-hydroxyacid dehydrogenase): enables, IBA
- PA3896 (2-hydroxyacid dehydrogenase): enables, IBA
